Gene set: inner SZ in ventromedial extrastriate cortex
Species: Homo sapiens
Database: Harmonizome dataset Allen Brain Atlas Prenatal Human Brain Tissue Gene Expression Profiles
Set type: tissue
Association: gene-tissue associations by differential expression of gene across tissues
Measurement: gene expression by microarray

High expression (1234):
MBD6, CIMAP1A, LZTR1, ABHD16A, SLC25A45, CD300E, GTF2IRD2P1, PC, LIG1, MGC16275, PRR14, LOC286359, GTPBP2, LOC100286895, EPHB4, APBA3, ZNF384, UBXN7, CWF19L1, DPF2, LOC440292, VPREB1, CCDC22, GPR152, DOCK1,
MRPL11, CDCA5, H3C12, QSOX2, ZNF688, NCAPH2, KRTAP19-5, ZNF17, UTP11, NAB2, FOXO4, RPL19, SLC22A23, LRP8, SH2D6, PDLIM4, LOC643085, GPANK1, RELA, IRF2, GPR108, FAM53B, STAT3, CSTF1, NOX1,
ZNF394, SERINC2, DDAH2, CREB3L4, MAGEA5P, FCGBP, UBOX5, HMX1, DNM2, DMAC2, OR7E5P, LY6G6D, LOC729859, NOP56P2, PPP1R17, SYNGR1, ADAT3, H3-4, PHC2, GCC1, KLHDC7B, SLC37A4, PRDX1, RPL13AP17, GNG5,
CHCHD1, PREX1, LRG1, EP300, CRADD, DKKL1, ZNF709, C14orf93, MDFI, CPT2, RPL10L, DCDC2B, PAX7, POLR2D, CA12, SORBS2, MRTO4, LOC642131, ZSCAN10, EIF3G, TSPAN32, CASP16P, USH1G, TRIP10, AQP5,
AURKB, ZNF646, VKORC1, UHRF1, EZR, GPR146, PIGO, NHLH1, STAP2, LINC02913, GRAP, CCHCR1, CRMA, E2F2, H3C10, FANCF, TMEM158, HES6, APEX2, DCAF7, TOB2P1, LOC401127, ADA2, GRHPR, RAD54L,
RNASEH2A, CDK4, LOC100132644, PPFIBP2, CIZ1, ZNF544, DET1, MIER3, HYLS1, GMPPB, PECR, SLC27A1, NAIF1, ALDH16A1, GPN2, RGS21, HMCES, C4orf46, LAS1L, UNC5D, ZNF732, TBXT, SMARCD1, NME4, ZDHHC15,
MYT1, ZNF784, PRB3, NYNRIN, NPFFR1, SPATA25, FEN1, ST14, DPH7, NEIL3, STOML2, INO80C, SHMT1, TIMD4, TMEM14EP, ITPRIP, DIAPH1, KCNK6, MMP19, ZNF274, TARM1, PNRC1, DCST1, ZSCAN12P1, FGFR3,
LOC644422, GID4, NOTCH1, MTG2, SLC36A3, RPS4Y1, HMGA2, PINLYP, LZTS2, H3C7, GGT5, RBBP7, ARAP1, GEMIN4, CORO1C, CD40, CRTC2, DNASE1L1, C20orf144, BCL9, HAPLN3, RNPS1P1, OSBPL7, LPIN3, MYO9B,
ABCB11, ZNF416, RNF112, HERPUD2, PCDHB2, RDH16, PLAGL2, IFI35, ATG4D, CTSO, RPUSD1, OR8B8, RPL13AP5, CGAS, ZC3H10, TEP1, PSKH1, CCL21, SUV39H1, NUBP1, IL17RC, HNRNPU, QSER1, RAX2, LOC100272216,
E2F1, C7orf33, TMEM79, SMARCD2, PMF1, GLB1, HSPA6, GLA, MPDU1, HAAO, TBXA2R, COL28A1, MON1B, IP6K1, SETD7, AFG2B, H2AC19, CDC42EP3, WASH7P, E2F6, LGALS3BP, WARS2, CEACAM20, OTX1, NNMT,
NEUROG3, OR13J1, ZNF443, CHRDL1, ELAPOR1, COQ8B, ZNF707, STX10, OR10C1, USP41P, CDK5RAP3, CPA3, FPGS, NSUN4, EMX1, UBE2DNL, KCNK9, CARHSP1, TMSB4XP8, RNF144A, LOC440570, IGDCC3, UBE2S, IGFLR1, SUPT4H1,
RNF114, TEX101, CCDC97, KCNH7, RPL8, ATP6V1G3, CDK6, POLR1H, METTL17, XRCC1, ZNF219, PLVAP, CCL22, H3C4, LRRC57, CPSF3, ZNF557, DRG2, TMEM186, POU5F2, MTMR11, TFDP2, VANGL2, PEF1, LDLR,
KXD1, LEKR1, KRTAP2-4, MPST, SKIDA1, PLEKHG4, COPA, GNPDA1, ARSD, NCSTN, RAB9A, HEYL, KRABD1, GSTM2P1, MTMR14, ZNF627, LCE4A, ANGPT4, WFDC10A, VCF1, MARCKS, EOMES, LMOD3, PRKX, BMF,
AAAS, MAST4, TNFRSF10C, SRSF6, AARS1, IRF7, EXOSC6, C7orf25, TRAIP, ITGA2B, CRKL, PNKD, ERCC1, DCAF8L1, TMEM238, GANC, LCE3B, TRPT1, NPC1L1, IL18BP, ARPIN, RPL13AP20, HIF1AN, FOXN4, ZNF549,
GRM2, DDOST, TSEN34, MPL, PFKFB3, CLIC3, EPHA2, DENND11, OR1I1, RNF122, RPS15A, TEAD2, PRR22, EMX2, CNBP, H2AC7, FAHD2B, HROB, PCDHB7, FKBPL, ZFP36L1, H2AC8, IL4I1, RCC2, BCL2L13,
TYMSOS, APOM, ANG, KRTAP13-2, UGT2B17, C19orf48P, DDX19A, CCDC196, LSM2, MLLT3, ZNF837, DDX39A, OR1N1, PTBP1, POLDIP3, SELP, ZNF775, SLC34A1, LOC643630, ELP5, NMNAT3, RTCB, DRP2, C21orf58, MNX1,
TREX1, ATP6V0A2, GNL1, FAM25C, GGTLC2, PYCR2, PDSS2, HMGB3P30, MCM5, KIF22, TRMT44, GMPS, GPR78, RASIP1, IL19, UBN2, CHAF1B, FYCO1, OVCH2, GRHL3, ZC3HC1, MEPCE, KRT7, TTYH2, GARIN1A,
MSI1, TRIM26, LIMA1, H3C13, PRSS33, GSN, AGO1, LOXL3, HAUS4, TM6SF2, MFNG, PNPLA5, XRCC6P5, BRAT1, PENK, RPS20, MCM7, S100A5, DERL3, CHCHD5, GFER, SSU72L6, OTUD7A, SMOC1, GSDMD,
TSHR, ZNF814, FANCG, EEF1AKMT3, CCDC142, CSHL1, LY6S-AS1, HMGB3P1, KRTAP21-2, PSMG2, COMMD4, FOXN3-AS2, ITGA11, MFGE8, E2F7, DMRTA2, PCDHB12, KRTAP12-1, SF3A3, FAM53C, DIPK2B, MFAP4, TAP2, LINC01548, LINC00921,
AJUBA, ADPRS, GLMP, PHLDA1, EEF1D, ZIK1, RPS16, H2AC11, PEX10, SHMT2, TREML1, APOBEC3D, LOC81691, RPL13A, AAMP, SFXN2, HMG20B, C1orf210, MRPL9, ATP1A1-AS1, LOC284837, AMOTL2, THOC5, UBL4A, HILPDA,
C1orf226, SDHAP1, SCAMP2, RASA4CP, CHTF18, SLC13A2, DNAJC1, PHYHD1, TNIP2, LOC79999, GADD45G, LOC389831, ZNF250, APOBEC3G, TRIM4, LIPC, GPR15, RNF183, SNRPB, DAND5, ZNF691, KCTD15, TFIP11, RPL23AP82, LCN2,
C9orf50, HCRT, MOS, RPSA, ARSH, OR2A1, CDKN1A, LOC100131482, B4GALT1, SPAG9, INTS1, PPIF, SAPCD2, LYPD3, DNAJC9, WDR77, NANOGNB, UBIAD1, EEF1DP3, TBC1D22A-AS1, TROAP, OR5B21, LINC00574, SZT2, SLCO4C1,
LOC650157, NOP53, FUZ, ENPP3, ABCC3, GALK1, EME1, WDR18, ZNF677, DYNLT2, METTL1, CASZ1, AIRIM, H4C1, NUP62, ZNF207, AGRN, BPNT1, LINC02145, STON2, MSL2, USP3, NPY4R, PIM3, ARID5A,
CCS, XRCC2, MEX3A, OR1A1, GGT1, TMSB15B, COL6A2, POLA2, DAPK2, NAGA, CDC25B, H1-8, SOX21, RASGEF1B, ECH1, SYT11, CORO2B, ODAPH, CPSF1, E2F8, C9orf153, FCRL5, IRF1, GPR39, YLPM1,
RFC2, RORC, POGLUT1, KMT5C, CDK2, KCTD6, WBP1, HEATR6, PAEP, RASD1, PNPLA2, KRTAP11-1, LRRIQ4, ASTL, PHF21B, ZCCHC3, OR1S2, PPIH, OR5A2, TOR2A, PLEKHG2, MAPKAPK3, RPL3, MUTYH, CHD4,
CNR1, SERPING1, NUDT7, CPXM1, SOX3, AKR7L, SLC24A2, SINHCAF, AKR7A3, NASP, IGFN1, PDCL3P4, SVIL, NUP188, ZBTB7C, DTYMK, RUSC1-AS1, EIF2D, GPR84, TPT1P13, OTOS, TIFAB, H2AC13, MXRA8, CCDC86,
DNAJC4, HDAC7, FANCC, KIF20A, INCENP, TMEM191B, UMPS, CCER2, DEFB129, ZNF320, DPEP1, MRPL2, DHX16, H4C6, RPL13AP6, CHIT1, CDT1, SPAG5, BCKDHA, AQR, MBTPS1, AMOTL1, ARAP3, ZNF273, MYADML,
CLDN6, IMPDH2, FBLN1, GGT3P, ABRAXAS1, SIRPB1, CLMB, ZNF805, PAG1, LMNB1, FZD7, ASF1B, RLIMP3, PRAG1, CEP41, TCF3, LCN15, DCPS, GPR142, OGFOD2, CD300LB, VPS37B, UNK, CALHM2, OGFOD3,
NUAK2, MMP28, RBMX, MLC1, OR2V2, WT1-AS, RMND5B, FOXR1, GRN, H3C1, RPS11, PPP2R1B, PEX19, NRM, GRAMD1B, EFNB1, CD1A, CDIN1, LMO7DN, LINC01233, HINT2, TMBIM1, CENPO, SLC17A9, LINC02901,
GABARAP, ATG7, BUB3, DHX34, KLHL28, C16orf78, IQSEC1, NDUFA7, LOC100132831, COL9A2, F2R, TOE1, SEPSECS, MLH1, FOXF1, SULT1C4, WASHC2C, THOC6, SLC39A4, NEK9, DCST2, NECTIN2, PHB2, TEDC2, PRSS42P,
RAB34, GJA5, CHRAC1, RPL7, IVD, PPP1CA, CENPV, PPP2R3B, AP2A1, ZNF234, TRIM65, NFKBIB, MFAP2, UBE3B, H2BC15, TK1, ORC6, ASB16, TRGV5, CLPTM1L, SKP2, LOC730183, CZIB, ZHX2, COG2,
IGSF9, EZH2, CD19, ZNF528, TUT1, BHLHA15, SWI5, CPNE1, MED26, RCOR2, PRKD2, MYO1G, NUDT5, H4C2, CTBP2P5, VPS4B, ZFYVE26, DHFR2, TRAF3IP2-AS1, ZNF625, KCNN3, SP7, ALG8, XKRY, KLHL21,
PSME1, H4C4, GABPB1, LPCAT3, LOC727930, GSTZ1, VPS26C, RAB8B, UBE2G2, H2AB2, LINC01089, HOMER3, KBTBD2, LGALS3, CCND2, JMJD6, MIR1915HG, SHARPIN, THSD1, BEST1, CNFN, FBLN7, EMC6, H2AZ1, DYNC2I2,
ITPRIPL1, MRPL53, DUBR, SLC1A7, TSKS, VWCE, RGL2, KDM1A, ZBTB48, KIAA0586, PEX26, HEMK2, HSCB, CD177, CDC20, POLR2C, UNC45A, MNMIP1, COL26A1, RPA1, SCARF1, FERD3L, ZNF16, HNRNPA0, EPOP,
KRTAP13-1, PLCD3, ELAVL1, PPIE, RPL13, ZNF251, RPP25L, SIN3A, COL9A1, HMGB3P24, SMIM22, SGTA, KLHL24, RPL11, CKM, POLR2H, TMEM216, JAM3, MAD2L2, ELP2, PON1, LINC01599, LIPE, CERK, SCO1,
KIFBP, ITPRID1, ZNF511, TSPAN5, ANGEL1, REC8, OR8G2P, RDH13, LOC389842, CRB1, CATIP, TMEM179B, FEM1C, KATNB1, NR1H2, TBL3, PIMREG, OLMALINC, TRMT112P6, SMIM7, MSRB1, MLST8, SHLD1, STOM, ZNF74,
TTLL12, SLC1A5, SSR2, CDKAL1, NKAIN3, PLCE1, PRECSIT, TP53, LOC643441, ESRP1, DEPDC7, PHLPP1, SENP2, MFAP1, ZNF442, ZHX3, CLRN1, CSH1, AMDHD2, H3C2, THYN1, CCDC8, LEMD1, RPL37A, SNHG1,
SGF29, DTL, H1-6, GPX3, UBL7, OR4F21, SAMD4B, PCBP2, MOGS, DBN1, CCNB1IP1, SEPHS1P4, ARL6IP4, EPHB2, RPS23, INTS2, LCNL1, HMGB3P6, EEF1A1P32, RPS27, HAUS5, EXOC3L1, FHDC1, NAT9, TBC1D1,
DISP3, PPP4R1, AKR7A2, H1-5, IRF2BPL, SLC25A5, MCM3, MCM2, UNC13D, MED28, PLD2, PLEKHM1, APOBEC2, WRAP53, RHOT2, LARGE2, H3C11, RTF2, INPPL1, ILK, ORAI1, RNF26, C19orf67, PCDHGA7, ROBO2,
PHF7, CAPN9, JPT2, ARL14, CAPG, GTSE1, CRYBB3, ZDHHC5, RPA2, WDR24, OR1D5, NSMCE4A, NRN1, LOC390760, SZRD1, ACTMAP, TRHR, PCBP4, ZNF480, DCTN5, CSN1S2AP, LRRC10, CECR2, CENPT, ZNF232,
OR10G7, TEX35, LPCAT1, LOC100130815, PLIN2, CNTROB, HDAC3, TUBGCP3, KIAA1755, ADCYAP1R1, LHX2, DUSP10, TPRA1, CCL19, NCR1, PDCD4-AS1, APEX1, AKT1, OAZ2, BARX1, CTDSP2, MDC1, RUFY1, RPS25, TIFA,
BATF2, EFEMP2, GINS2, PSMB9, IP6K2, OR4K2, SLC36A2, ZNF586, HYI, HMGCL, H1-0, RNASE7, F11, LINC01061, CYP1B1-AS1, HRH4, PLA2G4F, SCRT2, TPP1, RBM23, ARIH2OS, RBM33, SFR1, DXO, GSTM5,
ENO3, XRCC6, DIDO1, SOX1, DNAH11, KIF2C, ARAF, MAFF, INTS9, HMGN2, LOC653653, PKD2L1, NUDT17, FREY1, RPL10P1, TTC36, FBXO17, IDH2, CNTFR, ZCCHC4, NKX3-2, SIVA1, RRM2, RAD51, MTAP,
SDCBP, MAPK3, LTB4R2, KRTAP9-3, SYNGR4, SHANK2-AS3, TCP11L1, PRR25, DDX60L, SNX33, NKX6-3, ASB16-AS1, TGIF1, LRRC10B, KCNN1, CTDSP1, PAOX, ZNF532, TRABD, PHF19, CBR4, UBE2CP4, THAP7, H2AC15, ITGAL,
NEK6, MUC2, ZNF578, IGFBPL1, SELENOO, CCDC28A, NTN5, RAB9BP1, NELFE, GLB1L3, C16orf95, GDF5, SDHD, H1-10, PACSIN3, C8orf82, TCOF1, H2BC14, KRTAP9-4, ING4, SLC4A8, ABCF1, RAB11B, ORMDL3, PPP1R35,
TTYH3, KRT10-AS1, RBM3, ST8SIA1, NADSYN1, BORCS8, TGFB1I1, RAET1K, ALG2, CENPF, AKR1B10P1, NUP93, KIF11, MYBL2, RNASEH2C, PAGR1, C2CD4A, CCNY, C2orf42, RNF135, TSPAN31, CDK5RAP1, SDF2L1, MUC4, MYO1D,
CLCF1, ALYREF, TIMM29, KLC1, MAPK1IP1L, CLN3, SLFN12, HMX3, TIMM10, TMSB15A, RUNX1-IT1, IRF2BP1, CDC42EP1, AEN, OR6C76, OR10G4, AXL, TMEM253, CELSR1, UBE2T, PRPF4, NLRP11, CEP55, CTTN, SACK1D,
KEAP1, OR2A20P, HSD17B10, APOC4, USP46-DT, B9D2, MCRS1, LOC100288908, CRB2, ZNF280C, PLEKHF1, EFCAB14, NOSIP, STAT5B, AGO3, PAH, RCC1L, SPATA24, SPTBN2, PDE6B, NUSAP1, AIP, PKMYT1, H4C14, GPR32,
CUL1, THOP1, AK2, KANSL1-AS1, TMEM72, SPC25, OXTR, WDR91, HADHA, CDCA4, CCNB1, WDR72, NXN, KIFC1, RCN3, LOC728533, RFXANK, SAMM50, USP40, MCM6, N4BP2L1, CSTF2, CD34, TMPRSS15, CKAP2L,
WDTC1, LOC390282, CPNE3, ETNK1, LIN9, C1QL1, MTRFR, SPANXB1, CCDC66

Low expression (373):
CDKL2 TMEM181 MDGA2 LOC100133920 CHMP2B SLC46A1 UBE2Z OBI1 SNX14 SLC41A2 EFNA5 PPCS MCF2 DRC11 LMBRD1 NDUFA5 CALHM6 ODF2L DNAJB14 CAPN7 UBE2E2 ZFR LINGO2 MTHFD1L AHR
RYR2 LOC100133211 FAM169A NECTIN3 LRRC3 PTPRE NAP1L3 PRKCB CCDC148 RABL2A PDGFA IGLL3P EIF3J MEF2A TUSC3 SERPINB9 NCEH1 MORN2 NUCB2 NAV3 ERCC4 STX12 GRM1 PXK ACSL3
BICD2 PTEN SIGLEC9 HAS3 VAC14 PHF1 ZBTB38 WDR11 ESRRG C1orf52 SLC35E3 YWHAG RASGRP2 SCAMP1 FCRLB KIF6 COX18 AMD1 PSD ERP44 NDUFA12 CFAP206 LMLN ITSN2 CLTC
LRFN5 REV1 ATP6AP2 CFAP92 RGS2 TAX1BP1 DNAJC3-DT CHORDC1 YAF2 TLCD4 EPS15 RWDD4 PMS2P3 THOC7 CCDC39 UBA5 TNRC6C MTX2 TAF9 RFK MAL2 FBXO34 PRICKLE2 SLC2A13 PRORSD1P
PRKAA2 ARFGEF3 CDK14 SIRT5 ASCL2 SRP19 PDK1 KRAS FBXO25 DNER FRMPD4 POLR3H ARB2A ARL4A KLHL2 NORAD PLA2G12A PRNP LGI1 KLHL13 FAM3C SHC4 LAMB3 SPESP1 NT5C3A
MTOR ATRX CHL1 BACE1 SCN9A NXPH1 CALN1 SH3GLB1 SLC25A51P1 MYO9A ENTPD3 PDCD5 B3GNT2 CELF6 VLDLR GTF2H5 AGL TESPA1 KCNB1 RAB11A GRK3 IL1RAP ALPL TENT4B SLC9B2
ANKRD12 MYLIP HS3ST5 FAM135B PPM1N FAM216A KCMF1 PPP3CA ALCAM ST3GAL5 LOC653513 ZFHX2 CCDC87 CMAS GUSBP5 ANKRD20A8P DICER1 HSPH1 LGR4 WIF1 C22orf23 PDIA2 DNAAF4 ARMCX3 PPHLN1
CAMTA1 TF DGAT2L6 CPEB3 CDH7 TMEM232 U2AF1L4 ASH1L-AS1 ZDHHC11 TMEM64 CASP12 RGPD4 MCRIP2 VAPA ARHGAP39 CABIN1 PLPP1 GRM5 C6orf58 RAI2 FRY LRIF1 PRKAB2 SSB NPAS2
NQO2 CAMSAP1 KLHDC1 GAN ZNF663P CNTN4 TRIM71 IQCK MAPDA FNDC10 TMEM9B FAM184A DRC9 UPRT LOC100129361 TUBE1 CNBD1 IFT20 AKR1E2 RWDD2B TAOK3 S100A10 OR13F1 ENOPH1 NRG2
ZNF512B PCDHA5 PIGX KNDC1 UBLCP1 SDC3 MYO16 NAP1L2 ARHGAP20 BCAT1 AP4S1 FAM120A2P ADCY9 TRADD CCDC90B LINC01278 PIP4P2 PKIA ATG9B PPM1M IGKV1D-8 RALGPS2 SPIN1 ATP2B1 LIG4
EVX2 PRRT3 RAB14 RGS4 RIMS2 VWC2L ING2 FAABTP SHANK3 FLJ25758 GNPTAB GAL TMEM191A FH CUL5 LRRN3 AP3S1 FAM133A BEND6 ANKS1B CCNC DZIP3 RNF14 CAMK1 ARSK
ATP2C1 ANKRD20A9P EIF4G3 ARHGDIG LOC100288929 LOC155060 MGAT2 ATP1A1 PERP TRAF3 MIA3 AKAP4 CLUL1 KSR2 HOMER2 DPY19L2P3 ARL3 ROGDI DSTN CCDC88A LGI2 KCNJ12 FRMD3 ZBBX SNX27
ZDHHC24 HPRT1 RALA RABL2B EPRS1 XAGE2 FRAS1 SEC11C TXN RNF32 RGS17 LGMN LRRTM1 INPP1 ABHD2 HSPA12A FERRY3 RRAS2 CANX TRPM3 BLTP1 MAFK FAT3 SULT1A2 PRRG1
BBOF1 SPATA4 NLN ANKRD36BP2 KCTD12 PPP2CB NPY5R YKT6 NINJ2 KBTBD6 MSL3 VSTM5 FBXO45 NDFIP2 DNAL1 CSMD3 RARB STPG1 PDZD7 KIAA0319 LRPPRC APPL1 DIS3L MACROD2 UBE2A
IGLL1 HEATR3 KCNQ5 KCNN2 LINC02909 CADM2 FBXO2 DIRAS3 TTC3 DYNC1I1 CRY1 CCDC186 CNRIP1 LOC100130071 ZNHIT3 PCDH19 AADAT DLGAP2 ATP2A2 PDHX UCHL3 PKP4 OXCT1
